Organism: Homo sapiens
Source: Harmonizome dataset DGIdb Drug Targets 2026
Set type: drug
Association: protein-drug associations by data aggregation and curation
Measurement: association by data aggregation

Genes (4):
CCR3, CXCR3, CCR2, CCR5

Set: CCL11
chemokine (C-C motif) ligand 11. This antimicrobial gene is one of several chemokine genes clustered on the q-arm of chromosome 17. Chemokines form a superfamily of secreted proteins involved in immunoregulatory and inflammatory processes. The superfamily is divided into four subfamilies based on the arrangement of the N-terminal cysteine residues of the mature peptide. This chemokine, a member of the CC subfamily, displays chemotactic activity for eosinophils, but not mononuclear cells or neutrophils. This eosinophil-specific chemokine is thought to be involved in eosinophilic inflammatory diseases such as atopic dermatitis, allergic rhinitis, asthma and parasitic infections. [provided by RefSeq, Sep 2014] (NCBI Entrez Gene Database, 6356)
Link: https://dgidb.org/results?searchType=drug&searchTerms=CCL11
